Organism: Rattus norvegicus
Source: Gene Ontology annotations
Aspect: biological process
Evidence codes: IEA electronic annotation; IEP expression pattern; IMP mutant phenotype; ISO sequence orthology; ISS sequence or structural similarity

Genes annotated directly (7):
- Dsg2 (desmoglein 2): involved in, ISO
- Smo (smoothened, frizzled class receptor): involved in, IMP PMID:22994359; IEA
- Wt1 (WT1 transcription factor): involved in, ISS; ISO
- Ctnnb1 (catenin beta 1): involved in, ISS; ISO
- Gata3 (GATA binding protein 3): involved in, ISO
- Fzd7 (frizzled class receptor 7): involved in, IEA; ISO
- H19 (H19 imprinted maternally expressed transcript): involved in, IEP PMID:10862152

Genes annotated directly: acts upstream of or within, ISO (5):
- Tcf15 (transcription factor 15)
- Wnt4 (Wnt family member 4)
- Pax2 (paired box 2)
- Dspp (dentin sialophosphoprotein)
- Pelo (pelota mRNA surveillance and ribosome rescue factor)

Further genes annotated to more specific terms (5):
Six2, Sall1, Gdnf, Pax8, Grem1

GO term: mesenchymal to epithelial transition
A transition where a mesenchymal cell establishes apical/basolateral polarity, forms intercellular adhesive junctions, synthesizes basement membrane components and becomes an epithelial cell.
Identifier: GO:0060231
Synonyms: epithelial cell differentiation from mesenchymal cell; mesenchymal-epithelial transition
Parent terms: is a epithelial cell differentiation
Child terms with annotated genes: mesenchymal to epithelial transition involved in metanephros morphogenesis (7)
